Organism: Homo sapiens
Source: ChEA3 tissue library, adipose
Content: genes co-expressed with the factor in samples of this tissue

Co-expressed genes (300):
ZNF805, ZNF543, ZNF124, ZNF808, KPNA6, ERCC6L2, ZNF772, ZNF484, GUSBP9, BIRC6, MCPH1, HMBOX1, TET1, ZNF442, ULK4, TANGO6, LONP2, RP5-1021I20.4, GPATCH2L, RP11-177B4.1, MTERF1, ZSCAN5A, DNM1P47, SFXN5, DNAH14,
PRELID2, ZNF573, RANBP17, DIS3L2, PLCG2, RP11-176H8.1, ZNF460, ZNF544, LMTK2, APLF, RIMBP3C, DLEU1, MTAP, USP3, PRR4, ZNF81, GALK2, TIMM23B, LCORL, ZNF417, SLC25A51, GUSBP2, APELA, CCDC7, ZNF587B,
UBE3D, TMPPE, KRT18P31, RP11-453N18.1, SYDE2, TTC5, FAM151B, BANP, TOR1AIP2, AL109923.1, ZNF649, ZNF17, PPEF2, MOCS3, PCDHGB8P, INVS, RP11-98J23.2, MRPS30, SLC22A25, ZNF611, SMG1P1, NRSN1, KIAA0825, CSPG4P11, ZNF394,
RRP8, ZNF699, OTULIN, ZNF35, PRDM5, MDM2, SNX18P3, MTHFD2L, MFAP3, CTB-75G16.1, PHB1P12, HEATR3, ELOA, ZBED6, ZNF782, ZNF552, ALG10, TULP4, LRRC37A15P, RAD9B, ZNF101P2, ERCC8, AC096949.1, RBM15, SLC38A9,
MED6, NBEAL1, KDM5A, SCG3, TTC21B, ZNF283, DMXL1, RP11-288K12.1, OXNAD1, DNM1P51, ZNF701, WRN, DHX8, RP11-9J18.1, KRT18P57, SMIM8, NOTCH2NLA, RPSAP16, ADAM20, SMG1P6, WDFY3, PUS7L, KLHL11, RP11-458D21.5, EAF1,
POFUT3, ATAD2B, AGO2, UHRF2P1, RBM12B, SMG1P5, CSNK1G1, BEAN1, DNAI4, PRIM2, SPG11, ZNF79, RALGAPA1P1, IGFL4, ACSM3, STON1-GTF2A1L, TASOR2, ZNF141, ZBTB35, ZNF831, H2BP1, PSPC1, HNRNPA1P68, ABCA1, BTBD18,
RP11-381O7.3, METTL15, NOL10, RP11-646I6.3, RPL17P25, CPLANE1, AMMECR1L, INSL6, OSBPL10, DIP2B, CCDC148, RPL18P10, RLIM, CC2D2B, CSPG4P10, H2BC4, POLR1E, RP11-578F21.1, WARS2, FRG1HP, SUGT1, SACK1A, ARK2N, ANKRD19P, RPSAP36,
KIF27, FAM185BP, TNFRSF10A, SRD5A1, TMEM161B, HERC1, TTN, HEATR4, RP3-449O17.1, ZRANB1, PLLP, ZNF708, ZNF773, RP11-1415C14.4, TAOK1, CTD-2554C21.2, SENP8, SRGAP2, KRT8P39, HLA-DPB2, RAD51B, AMZ1, BORCS5, PALB2, FLVCR2,
ADAM32, DNAJC16, NBAS, ZNF626, GAPVD1, WDR49, TMEM33, PDE12, RP11-456J20.1, LRRC8B, ZNF233, SMG1P3, NUP155, CENPN, RPL23AP32, RRN3P2, KLHL18, HECTD1, RPL13AP6, USP6NL, AC006116.20, MCM9, TRIM17, CLEC16A, PCDHGA8,
ZBTB3, RCL1, GOLGA2P11, ZNF718, CROCCP3, EML6, HSD17B2, BMS1P2, AMOTL1, TATDN1P1, H2BP2, ZNF555, PARGP1, NSFP1, CEP350, CFL1P1, NFATC3, RP11-308D16.2, UTP20, DUSP19, ZNF468, PMM2, ZNF140, TTI2, PPM1D,
TIGD1, HAUS2, ANKRD26, TRHDE, UBE3A, EDRF1, PRICKLE2, FAM216A, RNF32, ZNF776, NBPF2P, PKD2L2, SBF2, ALG1L2, PDPK2P, MDN1, RPL23AP18, PGBD2, KCNV1, RPSAP21, CLPB, VTI1A, HAPSTR1, FHAD1, AP000769.1,
SMG1P4, MGAT2, LRRC37A4P, SMURF1, PFN1P2, ZNF19, CHFR, GNL3L, EEF1A1P3, ADAM21, SRP72P2, IL21R, MAGI2, ZNF525, PARG, RP1-131F15.2, RTL1, RP11-397P13.6, TATDN2P2, ARFGEF2, SUMO2P8, NMNAT1, ZNF790, AP5S1, FANCC

Transcription factor: ZNF586 (zinc finger protein 586)
